neurodevelopmental disorder with poor growth and behavioral abnormalities
Drosophila melanogaster, Alliance of Genome Resources disease annotations

An autosomal recessive intellectual developmental disorder that is characterized by global developmental delay, moderately to severely impaired intellectual development, often with absent speech, and behavioral abnormalities, including hyperactivity, short attention span, and ADHD and that has material basis in homozygous or compound heterozygous mutation in the ATP9A gene on chromosome 20q13.

Identifier: DOID:0081444
Synonyms: NEDGBA
Parent terms: is a autosomal recessive intellectual developmental disorder; is a Growth Disorders
Evidence codes: IEA electronic annotation

Associated genes (1):
- CG31729 (uncharacterized protein): implicated via orthology, IEA based on ATP9A (Hsa), Atp9a (Mmu)
